GO Biological Process Annotations 2025
Organism: Homo sapiens
Source: Harmonizome
curated annotations of genes with biological processes

## cellular response to calcium ion starvation
Genes: FBF1, MCU, MICU1, SMDT1

## negative regulation of hyaluronan biosynthetic process
Any process that stops, prevents or reduces the frequency, rate or extent of hyaluronan biosynthetic process. (Gene Ontology, GO_1900126)
Genes: AP2A1, CLTC, TGFB1

## negative regulation of quinolinate biosynthetic process
Genes: ACMSD

## protein localization to plasma membrane raft
A process in which a protein is transported to, or maintained in, a location within a plasma membrane raft. (Gene Ontology, GO_0044860)
Genes: ATP1B1, CAV1, FLOT2, MYADM

## negative regulation of membrane permeability
Genes: ARHGAP11B, HEG1, RASIP1

## negative regulation of aldosterone biosynthetic process
Any process that stops, prevents, or reduces the frequency, rate or extent of the chemical reactions and pathways resulting in the formation of aldosterone. (Gene Ontology, GO_0032348)
Genes: BMP2, BMP5, DKK3, REST

## regulation of tetrapyrrole biosynthetic process
Genes: SRRD, TMEM14A, TMEM14B, TMEM14C

## regulation of lncRNA transcription
Genes: WDR82, ZC3H4

## negative regulation of macrophage chemotaxis
Any process that decreases the rate, frequency or extent of macrophage chemotaxis. Macrophage chemotaxis is the movement of a macrophage in response to an external stimulus. (Gene Ontology, GO_0010760)
Genes: C5, DDTL, S100A9, SLAMF8, STAP1

## regulation of phosphatidylcholine biosynthetic process
Any process that modulates the frequency, rate or extent of phosphatidylcholine biosynthetic process. (Gene Ontology, GO_2001245)
Genes: ACSL3

## regulation of smooth muscle cell-matrix adhesion
Any process that modulates the frequency, rate or extent of smooth muscle cell-matrix adhesion. (Gene Ontology, GO_2000097)
Genes: APOD, EFEMP2, PLAU, SERPINE1

## pantothenate transmembrane transport
The directed movement of pantothenate into, out of or within a cell, or between cells, by means of some agent such as a transporter or pore. Pantothenate is the anion of pantothenic acid, the amide of beta-alanine and pantoic acid; it is a B complex vitamin that is a constituent of coenzyme A and is distributed ubiquitously in foods. (Gene Ontology, GO_0015887)
Genes: SLC5A6

## negative regulation of sphingolipid biosynthetic process
Any process that decreases the rate, frequency or extent of sphingolipid biosynthesis. Sphingolipid biosynthesis is the chemical reactions and pathways resulting in the formation of sphingolipids, any of a class of lipids containing the long-chain amine diol sphingosine or a closely related base (a sphingoid). (Gene Ontology, GO_0090155)
Genes: ABCA2, ORMDL1, ORMDL2, ORMDL3, SPHK1

## positive regulation of viral transcription
Any process that activates or increases the frequency, rate or extent of viral transcription. (Gene Ontology, GO_0050434)
Genes: DHX9, MDFIC, RSF1

## negative regulation of beta-galactosidase activity
Genes: TERF2

## regulation of polyamine transmembrane transport
Any process that modulates the frequency, rate or extent of polyamine transmembrane transport. (Gene Ontology, GO_1902267)
Genes: AZIN1, AZIN2, OAZ3

## positive regulation of apoptotic DNA fragmentation
Any process that activates or increases the frequency, rate or extent of apoptotic DNA fragmentation. (Gene Ontology, GO_1902512)
Genes: BAX, IL6

## negative regulation of sterol biosynthetic process
Genes: APOE, CHLSN, ERLIN1, ERLIN2, INSIG1, SCAP

## regulation of sphingolipid biosynthetic process
Any process that modulates the rate, frequency or extent of sphingolipid biosynthesis. Sphingolipid biosynthesis is the chemical reactions and pathways resulting in the formation of sphingolipids, any of a class of lipids containing the long-chain amine diol sphingosine or a closely related base (a sphingoid). (Gene Ontology, GO_0090153)
Genes: ABCA2, PAQR4, PRKCD, SAMD8

## positive regulation of spermidine biosynthetic process
Any process that activates or increases the frequency, rate or extent of spermidine biosynthetic process. (Gene Ontology, GO_1901307)
Genes: PAOX

## negative regulation of melanin biosynthetic process
Any process that stops, prevents, or reduces the frequency, rate or extent of the chemical reactions and pathways resulting in the formation of melanin. (Gene Ontology, GO_0048022)
Genes: OPN3, RAPGEF2

## negative regulation of phospholipase A2 activity
Any process that stops, prevents or reduces the frequency, rate or extent of phospholipase A2 activity. (Gene Ontology, GO_1900138)
Genes: ANXA8L1, PLA2R1

## positive regulation of aldosterone biosynthetic process
Any process that activates or increases the frequency, rate or extent of the chemical reactions and pathways resulting in the formation of aldosterone. (Gene Ontology, GO_0032349)
Genes: BMP6, WNT4

## negative regulation of mitochondrial translation
Any process that stops, prevents, or reduces the frequency, rate or extent of the chemical reactions and pathways resulting in the formation of proteins by the translation of mRNA in a mitochondrion. (Gene Ontology, GO_0070130)
Genes: MALSU1

## regulation of hyaluronan biosynthetic process
Any process that modulates the frequency, rate or extent of hyaluronan biosynthetic process. (Gene Ontology, GO_1900125)
Genes: AP2A1, CLTC, EGF, NFKB1, PDGFB, TGFB1

## negative regulation of ceramide biosynthetic process
Any process that stops, prevents or reduces the frequency, rate or extent of a ceramide biosynthetic process. (Gene Ontology, GO_1900060)
Genes: ORMDL1, ORMDL2, ORMDL3, PRKAA1, SPHK1

## purine ribonucleotide salvage
Genes: AMPD1, APRT, HPRT1

## regulation of astrocyte chemotaxis
Any process that modulates the frequency, rate or extent of astrocyte chemotaxis. (Gene Ontology, GO_2000458)
Genes: CCR2, GPR183

## regulation of glucosylceramide biosynthetic process
Any process that modulates the frequency, rate or extent of the chemical reactions and pathways resulting in the formation of glucosylceramide. (Gene Ontology, GO_0046317)
Genes: PRKAA1

## regulation of metanephric mesenchymal cell migration
Any process that modulates the frequency, rate or extent of metanephric mesenchymal cell migration. (Gene Ontology, GO_2000589)
Genes: ADIPOQ, PDGFB

